# positive regulation of sodium ion export across plasma membrane

Organism: Danio rerio
Source: Gene Ontology annotations
Aspect: biological process
Evidence codes: IBA biological aspect of ancestor

Any process that activates or increases the frequency, rate or extent of sodium ion export across the plasma membrane.

Genes annotated directly: involved in, IBA (4):
fxyd11, fxyd2, fxyd3, fxyd7

Identifier: GO:1903278
Synonyms: positive regulation of sodium ion export from cell; up regulation of sodium ion export from cell; up-regulation of sodium ion export from cell; upregulation of sodium ion export from cell
Parent terms: is a positive regulation of sodium ion transmembrane transport; is a regulation of sodium ion export across plasma membrane
Regulates: positively regulates sodium ion export across plasma membrane
